GO term: lactose synthase activity
Species: Mus musculus
Database: Gene Ontology annotations
Description: Catalysis of the reaction: UDP-galactose + D-glucose = UDP + lactose.
Identifier: GO:0004461
Parent terms: is a UDP-galactosyltransferase activity
Aspect: molecular function
Evidence codes: IDA direct assay; IEA electronic annotation; IMP mutant phenotype; ISO sequence orthology; ISS sequence or structural similarity

Genes annotated directly (3):
- B4galt2 (UDP-Gal:betaGlcNAc beta 1,4- galactosyltransferase, polypeptide 2): enables, IEA; ISS; ISO
- Lalba (lactalbumin, alpha): enables, IDA PMID:11485999; IEA
- B4galt1 (UDP-Gal:betaGlcNAc beta 1,4- galactosyltransferase, polypeptide 1): enables, IMP (part of lactose biosynthetic process) PMID:9155011; IEA; ISS; ISO
